# shsy5y

Organism: Homo sapiens
Source: Harmonizome dataset HPA Cell Line Gene Expression Profiles
Set type: cell line
Association: gene-cell line associations by differential expression of gene across cell lines
Measurement: gene expression by RNA-seq

High expression (1229):
RGS5, PLCD4, CHRNA3, UBE2D4, DAND5, XPR1, PRCD, POPDC2, GPR22, NNAT, SFT2D3, FAM222A, REC8, GFRA3, CEP44, TTC8, TVP23A, CACNA2D2, KIDINS220, FBXO8, EML5, NBEA, INSM2, KIF21A, SYNPO2,
CBFA2T2, APC2, HSD11B1L, MUM1, C7, GCH1, STARD4, ZNF513, DHX40, COLEC11, TCEAL5, KIAA1614, VPS45, AZIN1, FAM20B, ETAA1, FBXW8, RAP1GAP2, NYAP1, JPH4, ZBED8L, NANOS1, ISOC1, LRRC24, GABARAP,
TCAF1, TECTA, ZKSCAN1, NOTCH4, EMILIN1, BEGAIN, DOK4, C18orf32, ASTN2, DACT3, MEIS2, GDAP1, CALM2, CRACD, C11orf96, CHGA, CASD1, TMOD1, PANK3, SCHIP1, CUX2, MCRIP1, CLASP2, ZSWIM4, RAP2A,
UBQLN4, TLX2, PROX1, RALGDS, PRRT4, CYGB, TOMM20, TMEM237, PCMTD2, DBH, TCF4, CHGB, ADAMTS9, ELMOD2, PYGO2, ZNF12, ZCCHC14, RBFOX2, DCAF7, PCDHGA7, THAP2, RET, FAM168B, SMAD9, ZNF235,
NEUROG2, NPPA, C9orf72, SLC10A4, SNRPE, LYPLA2, AMH, FLRT1, CHRNB2, CROCC, ADAM22, UBXN2B, EBF4, MFAP4, FTSJ3, IL17RD, LMO3, VPS37D, SHD, GPC2, CHRNB4, GNAS, MAP3K1, UNC5C, COL6A6,
RTN1, CDK5R2, HPCAL4, MEX3A, MEIS1, UNC5B, TRIM46, GAB2, YWHAQ, TMEM130, NAP1L5, ATL1, RBP1, RIMBP2, SLC29A4, RAMP1, CYB561, PCDHB4, PCOLCE, MYL6B, DLG2, PGS1, ATP6V1E2, KDM6B, CDK3,
BTBD2, LINC02897, ARB2A, ABCD2, RUNDC3A, RGS4, CAAP1, MYT1L, PCDHB3, C17orf100, SHC1, ZRANB1, SEPTIN6, NTRK2, WDR35, KIF3C, LINC01619, PRSS12, DCHS1, ABCB4, PIANP, FOXO3, F10, NAALAD2, EIF3F,
MAPK8IP2, ATP7A, SCRT1, KCNJ9, GTF2I, SLC30A9, WRAP73, MTMR7, SLC35B4, DDC, SEZ6, FRS3, MEGF8, PSD2, RASL11B, MAML3, IFITM10, CDK5, NPB, IGLON5, NCAN, PCBP4, KIAA1549, TTBK1, TMEM198,
CCDC38, BBS10, CHRM3, DQX1, LRRC37A3, IRAK1BP1, CRIPT, MYRIP, ZSCAN2, ZNF3, GRIK5, BSN, GNG4, NSMF, FBLL1, SCRN3, SLIT3, TLCD3B, ESRRG, PIWIL1, ZSCAN21, MFAP3, VGF, ZNF362, LEPR,
GEMIN8, DISP3, PSD, RNF112, CLUL1, FAM124A, TMEM151A, SLC8A2, CLVS1, ACBD5, SCG3, URGCP, ZNF25, UBTD2, DPY19L4, JPH3, ZNF696, NKIRAS2, TPGS1, PEX7, SLC26A5, ZNF517, PACC1, SHF, USP42,
GAREM1, FUZ, DDX59, PMFBP1, FSD1, TLE5, SYP, CBX1, PDAP1, CLIP3, CEP170, ZNF566, TSPAN11, ATP6V1G2, LRRC49, PCDHGC4, CELF4, MAP9, PTPRO, MYH11, NBPF15, PLPPR4, ANKRD13B, RYBP, TTYH3,
ZNF792, FBXW12, USP11, ASIC1, KCNAB3, ASPDH, DNMT3A, IRS2, NAIP, NTN3, GATA4, GNB1, GATA2, HTR2B, SAXO5, ZNF358, KLF7, CAMSAP1, EML4, ABCB1, ANKRD45, TPST1, TNRC6C, ARL16, ZNF496,
HEATR6, WDR88, AREL1, ADAMTSL2, DENND6A, GRK3, TMEM115, MSRB2, C2orf81, DUSP12, CPT1C, IGF2, TRIM36, RPRD1A, KCNRG, ISL1, CCDC74B, OGFOD3, PI15, ISLR2, MLLT11, C3orf18, H3-3A, SRRM3, NME7,
SHC2, SCAMP5, KCNH8, KLHL13, LYSMD1, ZNF853, DIXDC1, TMEM169, NAV2, FKBP7, CACNG4, ZNF713, SETD9, SURF1, PPP1R13B, MYO16, ZSCAN16, ZDHHC21, INPP5F, ADAMTS13, SLC36A4, RTL5, RFTN1, MTMR9, NTRK1,
GPR137C, CCDC40, SPAST, PRMT6, C1orf53, KIF26B, ANGEL2, AMT, LRRTM2, PTPRN, REPIN1, FXYD6, CHRNA7, DPYSL3, CELSR3, TMEM151B, ZNF423, NSG1, SLC25A6, ZBTB5, SGIP1, ARHGEF25, DHX57, WDR86, C1orf122,
RCOR2, RBM20, LMBR1, IGSF1, CDKL4, RBAK, CORO6, DOCK7, DYRK1B, MAP6, ING4, CRISPLD1, TUBA1A, KCNIP4, OAZ2, DNALI1, LRRC4B, MSANTD4, SNX7, DLL3, MAB21L1, CABP7, TRIM67, LSAMP, UNC79,
ZNF26, DDX5, MOSPD3, ARL8A, ADAM17, KPTN, RPS6KA2, ARL6, GPS1, ZNF595, KCNT2, DPY19L3, RIMS3, PCED1A, EFNA2, LMO1, ATP1B1, EXTL2, NT5C, SMARCAD1, FAAP20, GPRIN1, PKN1, PDE3A, GPBAR1,
NKAIN1, LRRN3, HPCA, SIPA1L1, KCNK7, STOX2, LGR5, GALNT13, NUMA1, ASAP2, MPST, NUMBL, NACAD, MAGED1, ZFP30, TSNAXIP1, IFT70B, FBXO10, NOD1, E2F6, CCDC121, SBK1, SCN3B, UBL7, MAPK7,
NREP, TIAM2, GPSM1, THOC5, NT5M, GPRASP1, CHST5, MTPN, ZBTB18, LRRC75B, VPS72, ZNF629, ZNF212, RPAIN, THSD7A, NT5DC2, MAST1, SERF1A, PCDHB14, SCG2, UNK, RPS6KC1, TMEM119, HHAT, VSTM5,
ICA1, LMTK1, ALKBH4, STRADA, TMEM59L, CCDC157, YPEL2, CUX1, NARF, OCA2, POGLUT2, ELN, STRA6, CORIN, BRSK1, GDAP1L1, EDNRA, TECPR1, SSR2, GARNL3, DNAAF4, SLC26A10P, AQP1, ALDOB, PHF21B,
PGBD1, GPATCH2, ZBTB12, HSD17B13, PXDNL, TTC9B, KIF5C, CD8A, KCNH2, MTA1, WASF1, FAIM2, KIAA0408, FRZB, ITGA9, RIMS4, ASIC4, SLC22A17, TOX, HBP1, KCTD15, CIB2, DHPS, PKDREJ, STMN2,
LMBR1L, TMEM145, CSTPP1, ZNF664, CBARP, CDR2L, SLC25A29, CDK5R1, CAMK4, VGLL4, PCLO, UNC80, SYN1, OLFM2, SYT2, CDK2AP1, GRM8, MAP2, FIZ1, FNDC4, KIF1A, TMEM240, IFTAP, TP53BP2, ZNF599,
IFT81, MPV17, SERPINA5, ZKSCAN8, ASB6, SARAF, MMP11, DPYSL4, BMPR1B, GTF2IRD2B, TSPYL4, LDAH, MRPS21, ZNF195, RARS2, CCNL2, CCDC7, CNTN1, PHETA1, KCNC1, ZSCAN9, XKR7, PITPNB, ZNF669, ZMIZ1,
TRIM17, FKBP1B, NRTN, ZNF596, ZDHHC4, CDK6, ZNF117, RAB3A, CNIH2, DDAH1, STXBP1, SAP30, YWHAG, GPR62, MMD, PIH1D1, VSTM2L, ZNF764, KCNN1, VEZF1, APPL2, METTL2A, FSTL5, ZDHHC17, PHF23,
SLC35E2B, TAS2R10, GPAM, RPL17-C18orf32, PREP, PLCH2, MORN4, LRGUK, RNF150, GRAMD1A, LRP4, SORCS1, ARHGDIA, PCBP3, EYA1, CDON, SAMD14, RHBDD2, SERF1B, MYH15, FGF14, ATP1A3, FAAP100, FBXO11, ATXN7L3B,
AGTPBP1, NFIB, DYNC2LI1, C12orf57, CCSAP, GAREM2, PDIA2, RBM48, EFNB3, OST4, CCDC136, PRCC, FAM168A, TIGD1, TMEM108, CBX2, DCAKD, EIPR1, DNAAF2, RSPH9, RAVER2, ZNF48, IFT70A, ZNF223, HNRNPA0,
FBXO15, GTF2IRD2, HMCN2, ADGRB3, ARL5B, PDGFRA, ZNF354C, MTMR4, INA, ARL3, ASAH2B, PIN4, ZBTB17, MYT1, ZNF396, ELAVL3, ZNF875, GPR162, BAALC, ALK, ARHGDIG, MSI2, RORB, TRMT6, C5orf24,
RADIL, FAM228B, UNC5A, ANKDD1B, NIPSNAP1, TRMT10B, PDZD4, KCTD17, CEND1, RELN, CDK5RAP3, RGS17, GBA2, C8orf82, ZKSCAN7, MSANTD2, ZNF230, MEX3B, GGN, CTXN1, AQP6, KLHDC8B, RARB, KCNK3, MBTD1,
OTUD7A, EAF1, SWT1, ZFP41, ABCA12, FAM117B, BMAL1, KCNB1, PEAR1, TBPL1, TUBB2B, ARHGEF7, TAGLN3, ZNF732, DTX3, HPF1, KDM1A, DBN1, ISLR, CARMIL3, MFAP2, FNDC11, ZNF233, CELF5, FAM221A,
RALA, PRR4, OBSCN, FBLN7, UBE3B, GPRASP3, MAP3K10, DPYSL5, ZSCAN12, ZNF687, SARM1, COL10A1, TSC2, CPLX2, C12orf76, ANTXR1, ZBED6, COPG2, ZNF248, PURG, ANO8, PTGES3L, ZBTB22, TWIST1, THAP8,
PCDHGB7, BBIP1, ANGPT2, SCAND1, CCNB1IP1, C1QL1, ADAMTS4, C1QL4, DYNLT1, SRC, CHN1, PXYLP1, PHF14, TSPAN18, FAM131A, TSG101, HDAC9, ATAT1, RAB2B, CRB1, GULP1, ATRX, GSTA4, CCZ1B, SHC3,
SNRPB2, FAM171A2, LGALS4, TBX2, PRKCG, KLF12, SYS1-DBNDD2, RNF44, ANKRD40, POTEM, METTL9, GPR156, GUCY1A1, KBTBD2, PHRF1, NCKAP5L, CACFD1, DACH1, CFAP65, DLGAP3, DYNC1I1, HS6ST2, ZCCHC12, SLC24A5, ZNF558,
ARL10, ZNF71, RABL2B, CCZ1, PTPRU, RNASEH1, SYT1, PLIN5, ZNF704, CHRFAM7A, C14orf93, LAG3, PRKD3, ZNF618, ZNF382, ZBTB7C, ASAH2, YAE1, CAMKV, SKOR1, NEFH, RAB11FIP2, ZDBF2, NIPSNAP3B, AGAP7P,
ZNF280D, GNAZ, RMDN2, MIOS, SARDH, GTF3C2, SLC25A13, NME4, CCDC74A, KPNA5, PDGFRB, ZNF428, EXOC1, SLC4A5, KCTD2, ADO, ZC3HAV1L, PRAF2, ZNF784, ZNF284, PPM1E, CCDC112, CSRNP3, ITGA1, DYRK2,
LMNTD1, ANKRD37, ZMYM2, B4GALNT4, SPATA31G1, EIF2AK1, ZNF570, RAB39A, REEP2, GRIA4, FBXW9, LINC01545, ZNF45, RBMX, TEN1, AK9, DNAJC6, PPP1R35, NOVA2, CILP, C10orf88, TRMT112, FLAD1, MBTPS2, MOB2,
ARHGAP31, SLC44A5, ZNF786, ZNF283, DEDD, ACAP3, TMIE, HGFAC, SRSF12, RNF144A, ACTR3B, FERMT2, ADPRS, C16orf86, TRAF5, NDUFA7, ZNF837, KCNQ2, RALGAPA1, TMSB15A, PAPSS1, ANKS3, CHML, EPN1, CPXM1,
TRAM1L1, MXD4, RGS11, ZCCHC18, SUSD2, KCNH1, STAC, POTEG, ARID4B, MGP, SOX7, MIER3, MYEF2, ADGRG2, TMEM220, IVNS1ABP, ARK2C, EXO1, ADAMTS7, C1orf74, ARVCF, MEIG1, SCN4B, LUM, KCNJ8,
SPTBN4, RNF111, ZSWIM7, NDRG4, AP3B2, TEDC2, ZNF579, MAPT, ANK2, MAGEF1, DNLZ, ULK2, CEP164, TAF1B, SGSM1, CDHR2, CDKN1C, CYP17A1, RTBDN, MORN3, PDGFD, FAM182B, PITPNC1, PRSS27, ATP6V0E2,
KIFAP3, DNAJC27, MGAT5, RFNG, BCL9, ADCY1, SHOX2, CNKSR3, ADGRL2, LMTK2, ZNF778, GNAO1, YKT6, PNCK, SCN9A, ENDOV, BIVM, ZNF529, LAMP5, RASA4B, TBKBP1, UNC13A, SEMA4G, PHYHIPL, MRAP2,
GATA3, RBMS3, BRD3, SAP30BP, REM2, PRAME, TTC28, RIC3, MTCL3, UBXN1, FAM167A, CELF3, ZNF222, PFDN2, ADPRM, SNX32, ZNF140, ADGRA2, SCG5, SOX4, ZNF320, KLHL17, UBXN6, GALNT11, SKIDA1,
FAM78B, GLCCI1, CACNA1B, HOXD8, WDR27, TCF12, CCDC184, MEIS3, NAPB, ZNF532, HID1, MACO1, CRMP1, SEMA6C, SCN3A, COA1, ZNF81, ZFP14, SLC25A44, SCN5A, PALS2, TMCO1, POLR3D, ENKD1, GADD45G,
PLXNA4, DUOX1, CCAR2, PLEKHG5, PLEKHA8, NYNRIN, ZSCAN25, BCAN, EPOR, CHRNA5, ERICH6, IGFBPL1, INTS1, ACE, KCNT1, ATP1B2, NAT16, MXI1, ABHD17A, TGM4, ZBTB34, TMEFF1, IFT22, ZNF287, ATP2B2,
CDO1, PLGLB2, ZNF225, KLHL25, RNF208, CCDC152, C20orf144, FAM174A, SCARF2, HPCAL1, MOAP1, IRAG1, XRN2, MTRF1L, FANCF, PRDM4, GGPS1, BDH2, ENHO, LANCL1, WIZ, C1orf56, CDHR5, GPR68, RBM15B,
MAPK8, NRCAM, TPPP3, NATD1, SLC25A22, SLC25A4, NTNG2, MAPK8IP1, NUDCD3, SPOCK2, ADAT3, RCOR3, DPYSL2, STX1B, USH2A, CACHD1, PCDHB6, HES7, RGS2, GPR176, LIX1L, RNF122, SLC39A6, RHOQ, KBTBD6,
PNMA8A, ERCC3, COQ10A, SETDB1, FAM47E, DHRS12, DIABLO, KALRN, AKAP6, KLHDC1, CCDC181, DTX1, EXOC7, MATCAP2, CD163L1, USP21, CACNB2, UBXN2A, NEURL1, TMEM266, CEP68, WDR45B, DAB2IP, ST6GALNAC5, CACNA2D1,
HSPBP1, LTK, TMEM117, SYT11, ZFP90, NAT14, DUSP26, NUTM2A, ZNF717, NLGN2, FREM1, PALM, SPATA45, HRK, YPEL1, VPS39, TLE4, ZBED4, ANTKMT, ZKSCAN5, VASH1, MTHFR, GCC1, OBSCN-AS1, INSL3,
VPS16, WASH4P, TEKT2, PAH, MAGI2, CPSF3, TBC1D16, ZNF251, SELENON, FHOD3, TRIM11, NUDT10, FBXL19, CHRNB1, RPS27, GCK, CPE, PGAP1, C9orf153, ENTREP3, ZNF627, ATP6V1B1, FLOT2, ANKRD10, SPECC1L-ADORA2A,
AFAP1, CITED1, PRPF18, ZNF653, BCOR, IP6K2, LRRC4, PMS2, NANOS3, USP19, TBC1D5, ADGRB2, PLPP7, CRCP, MPDU1, BEND5, TSPYL5, TP53INP2, TUB, HSPA12A, KIF26A, GSDME, FKRP, FBXL15, GNRHR,
DHTKD1, NUTM2B, THAP5, NUB1, GATAD1, TEAD2, IGSF9B, FRMD3, SLC35E2A, RIMS1, PEPD, CFAP91, ADH6, IFT74, RND2, CSRNP2, CCNG2, SSBP4, MROH7-TTC4, PLEKHD1, CAPS2, IRF2BP1, STAC2, PLCXD3, ZNF74,
AADAT, LRRC23, EXOC4, NCALD

Low expression (685):
CLDN1, TRIM34, CTAGE6, CTAGE15, CASP8, DIPK2A, FOXD2, IKBKE, OSTF1, ACKR4, TRIM38, CITED2, BCL6, PLSCR1, OAS3, LRRC69, IFI35, SHISA5, STX7, USP15, RRP7A, PI4K2B, GADD45B, VRK2, XRCC6,
HYCC1, CHCHD7, CCDC134, EIF2S2, CENPM, NOTCH2NLA, PARP12, PIEZO1, CTAGE1, NPIPB15, RPEL1, TRANK1, PSMA5, ISG15, ZNF544, TOB2, NPTN, L3MBTL2, C5AR1, SLC3A2, PAXIP1-AS2, MAN2A1, LMO4, PARP14, IFIT3,
DESI1, SHCBP1, DCPH1, ATP1B3, PPM1H, RUNX1, RNASEL, SSR1, RAB34, TNFAIP3, TRIM6-TRIM34, HSPA6, CPNE7, SLC18B1, RADX, GLI3, CD27, WNT10B, NUTM2F, HPSE, CARD6, RANGAP1, ARHGAP18, NABP1, NDUFV1-DT,
SNX5, MRPS18C, POLDIP3, SLC9A1, SGMS2, HSPA9, CARNMT1, SLC25A43, TXN, APOBEC3B, ARL1, RPP25L, RBX1, DNAJC21, FMO4, GCNA, FARSB, NCEH1, MIA2, TAPBPL, ZC3H12A, MTRR, LPP, MTM1, FANCM,
AURKA, CLN6, ZNF671, PRR13, CDK5RAP1, HROB, TMEM38B, PIK3CB, OMA1, MMADHC, CAPZB, CEPT1, IL17RA, TRIM56, PACSIN2, TMBIM6, ANXA2R, CSRNP1, PDXDC1, SAR1B, NDUFA6, PHC3, GFPT1, ERAP2, PKP4,
DLX2, IL15RA, PLAAT4, PDGFB, TNNC1, STX11, CD55, KRT10-AS1, TNFRSF10D, RNF135, HMCN1, S100A2, SLA2, NMI, CHMP2B, MYH9, GLRX2, NMRK1, TRIM5, SP100, COLGALT1, RAP1A, RPP14, IMPA2, SYDE2,
MICA, SUN2, TACC1, WDR1, IL4R, TRIM21, CMPK1, VAPA, PRNP, UGP2, MKNK1, ARFGAP3, MICB, IRF3, SRRM5, ALAS1, LACTB, AGO3, TUBA1C, PARN, SUCLG1, PSMA3, MRPS15, EXOG, LDAF1,
CDR2, PEX3, SLC25A12, COTL1, ORAI1, ITGB1BP2, FXYD5, AATF, LATS2, RXYLT1, SAT1, CDC20, MAP2K3, RBM15, NANS, INTS13, CA13, RUNX2, OMG, ANKRD33B, SLC2A9, SLC1A3, EPHA4, LIPH, SPOCD1,
MAP3K7CL, CCNO, RNF217, HHIP, CTAGE4, CTAGE8, GALNT5, LRIT3, EML2-AS1, COL24A1, IL21R, ANKRD27, GRPEL1, ZNF267, RREB1, MTCP1, GCLM, MTO1, ATG3, TPK1, UQCRFS1, HLA-B, DORIP1, ZNF217, PRICKLE3,
JOSD1, NMT1, TMEM35B, RIOK2, ERGIC2, CIB1, KANK1, SLC7A11, SKAP2, CLIC1, PPP2R5A, S100A13, DSN1, CNDP2, NDUFV3, FAM199X, IFIH1, STOM, SDHA, EFCAB14, UPK3B, AK2, TTYH1, ITCH, APOL6,
PPCDC, ATR, MRPL16, ACO2, RAB5IF, NFATC2IP, ETFA, XPO1, TMBIM1, PPP1R12A, HLA-E, LNPEP, RRBP1, ATF1, GYG1, CNPY2, HEXIM1, NOTCH1, TLDC2, FGFR1OP2, ADAM10, EPB41L2, LAMP2, IPO13, PSMD10,
MANBA, TENM1, TNFSF9, FIBCD1, HLA-DOB, HOXA3, PITX1, HSH2D, ZIC2, PINLYP, BIK, RNF128, P4HA3, MEI1, FTCDNL1, WNT11, KYNU, NINJ2, GHRL, SLC9A3, WHAMM, ELMOD3, GCNT1, EIF2S1, SLFN5,
UTRN, TMEM138, PITRM1, SSR3, TUT7, CHAC2, CHEK2, PRPF39, PNN, B2M, GEMIN2, MMP25, TSSK3, POLR3H, SBNO1, NXF1, ERAP1, MRPS11, ALDOA, ZBTB3, ATP5PB, APOL1, NFATC1, RPN1, AFF1,
EMP3, MTHFD1, VDAC1, FAM111A, NDUFA8, TEP1, CBX7, PSD4, OXR1, IRF1, KLHL21, ETV2, DHDDS, KCNN4, LINC01588, ABCC2, RDH10, ACTR3, LDLRAP1, MESD, FAHD2A, RBM39, ELOVL1, ENPP4, ICOSLG,
PSMD11, SOCS1, SYNJ2, NEK4, ANKHD1-EIF4EBP3, ST13, NAT1, SREK1IP1, PPARGC1B, NUP98, PHF11, MRPL13, IL1RAP, ZNF101, MOB1A, MPHOSPH6, DTX4, NFATC2, TMED9, PRKCD, MRM1, DNAJA3, MRPL36, CEMIP2, BANK1,
IL7R, BTBD18, GOLGA6A, IL18, OASL, CD22, SHISA9, MRPL22, CRYGS, SLMAP, TNFRSF1A, RASGRP3, HEBP2, YBX3, BCL2L12, POLH, NUP37, TPRA1, SRF, IQGAP1, ATP6V0E1, DHX58, STXBP6, TAP1, MAPK14,
VILL, CNN2, NAGA, PHF5A, CDV3, MCU, OGT, RIMBP3B, ZNHIT6, IL10RB, EEA1, RIN3, APOBEC3D, TCAF2, QPCTL, ARSG, RAP2B, ADM5, FOXP3, PCYT1A, RAB8A, C14orf119, PNP, NHSL1, SERTAD1,
POLR2F, DIAPH1, SMG1, CKS2, PARP10, MED8, SLC22A23, CWC27, HDAC1, SERTAD2, GALK2, TIMM21, MTMR12, CCDC88B, NGLY1, SLC25A17, APOBEC3A, ATG5, REP15, SLPI, MYL11, GJA3, HEY2, SECTM1, HOXC13,
ROPN1L, ULBP2, FAM186A, CD226, CHSY3, CYP4F11, IL3RA, ZNF788P, WNT7B, HOXA1, ANKRD1, KRT16, CASS4, HOXA13, PAX9, NFE2, OSCAR, ANXA8L1, TXNDC5, PCED1B, RNF6, ZFP36L1, LEAP2, PSMG1, GNL3L,
PRADC1, IDH3A, CEP83, LRRC1, TCF20, ITPR3, PCMT1, VASP, PLIN3, SLC48A1, C4orf33, EIF2B3, ABHD3, HTATIP2, PTER, MAGT1, NDUFAF2, RICTOR, TRIM66, TMEM182, GSPT1, FAH, DUSP11, CYP2E1, AP2M1,
NPIPB11, ETFB, KCNC4, SNU13, CYB5B, TALDO1, TM4SF19, DDX17, NRIP1, ACRV1, METTL1, HAT1, CD2AP, TFRC, S100A1, ANXA1, ITGA10, RPUSD3, SLC33A1, MBNL1, SLC35F5, GOLGA3, TCF25, CDK12, NAMPT,
UCHL3, COQ2, BUB1, NUFIP2, AGFG1, ALG10, MBD2, CTAGE9, LSM12, RFT1, PSMB9, SCAMP2, PUS7L, LARP4, CEBPB, RIMBP3C, ZNFX1, TRAF2, SERINC3, CCND2, HMOX2, CCNH, TMEM184B, DCBLD1, FES,
GDPD5, HOXA7, TP63, LRG1, HOXA6, FOXP2, ZNF812P, SNCG, IL1A, KLK14, HENMT1, CXCL3, CDH13, ACSBG2, HPD, B3GALNT1, EREG, EGF, CSTA, BCL11B, ANXA8, STK32B, CLEC2B, STYK1, IKBKE-AS1,
SERPINB5, ITIH3, CASP10, SLC43A3, APOBEC3F, ITSN2, LAT, PTCD2, MAPKAPK3, CDCA8, SLC7A5, MYO18A, ARPC1B, NCK1, PER2, ZNF706, EOLA2, RIMBP3, NCOA4, TTF2, DPP9, SELPLG, SLC1A5, VRK3, ZFAT,
VPS29, CRYBG1, BOLA3, MRPS5, TAMM41, HCG27, MRPL14, TRPV1, EIF4G1, UBASH3B, ASF1B, DOCK3, XKR8, HJURP, GLIPR1, YARS2, MRPL18, FAM231D, PTDSS1, RAB14, RPL26L1, UTP6, CIITA, TRAF1, AP1G1,
C2, SRPRB, SYNC, MLX, SLC25A10, BORCS8-MEF2B, HACD2, BRCC3, ADSL, TMEM126B, ENTPD6, TMEM87B, MRPL37, HUWE1, STRIP2, TKT, EIF5B, TMEM63A, DIP2A, FGFRL1, PAWR, NAGK, SDSL, FICD, UST,
SLC10A7, SP140L, PRMT2IP, MDFIC, STXBP3, HOXB7, ZNF311, KRT13, TNFSF15, HOXB4, HOXA11, TEX29, GBP5, GFAP, PPP1R1C, GJC3, PHOSPHO1, PROC, ALB, TNFRSF8, LILRA6, KCNE4, HCAR2, NAP1L2, NXF3,
KCNJ13, IL1B, PYCARD-AS1, PRKCB, IKBKB, GYPC, TMEM106A, COL12A1, TANGO2, CARINH
